protein-glutamic acid ligase activity
Homo sapiens, Gene Ontology annotations

Catalysis of the posttranslational transfer of one or more glutamate residues to a specific residue on a target protein.

Identifier: GO:0070739
Synonyms: protein glutamylase activity; protein-glutamate ligase activity
Parent terms: is a acid-amino acid ligase activity; is a catalytic activity, acting on a protein
Child terms with annotated genes: tubulin-glutamic acid ligase activity (10); protein-glutamic acid ligase activity, initiating (5); protein-glutamic acid ligase activity, elongating (7)
Aspect: molecular function
Evidence codes: IEA electronic annotation; ISS sequence or structural similarity

Genes annotated directly (2):
- TTLL4 (tubulin tyrosine ligase like 4): enables, ISS; IEA
- TTLL6 (tubulin tyrosine ligase like 6): enables, ISS; IEA

Further genes annotated to more specific terms (8):
- TTLL2 (tubulin tyrosine ligase like 2)
- TTLL7 (tubulin tyrosine ligase like 7)
- TTLL1 (TTL family tubulin polyglutamylase complex subunit L1)
- TTLL9 (tubulin tyrosine ligase like 9)
- TTLL13 (tubulin tyrosine ligase like 13)
- TTLL11 (tubulin tyrosine ligase like 11)
- TTLL5 (tubulin tyrosine ligase like 5)
- TPGS1 (tubulin polyglutamylase complex subunit 1)
